Compound: oleic acid
Species: Homo sapiens
Database: DSigDB
Evidence: ChEMBL activity

Targets (4):
- HSD17B10 (hydroxysteroid 17-beta dehydrogenase 10): Potency 19952.6 nM
- KAT2A (lysine acetyltransferase 2A): Potency 31622.8 nM
- KCNH2 (potassium voltage-gated channel subfamily H member 2): EC50 10410.0 nM
- KDM4A (lysine demethylase 4A): Potency 89125.1 nM
